NONHSAG022959
Homo sapiens, miEAA, NPInter mature

microRNAs (96):
hsa-miR-342-3p, hsa-miR-193b-3p, hsa-miR-204-3p, hsa-miR-200a-5p, hsa-miR-6504-3p, hsa-miR-299-3p, hsa-miR-6088, hsa-miR-454-3p, hsa-miR-326, hsa-miR-744-3p, hsa-miR-199b-5p, hsa-miR-129-5p, hsa-miR-296-3p, hsa-miR-665, hsa-miR-493-5p, hsa-miR-877-3p, hsa-miR-520e-3p, hsa-miR-373-3p, hsa-miR-503-3p, hsa-miR-1306-3p, hsa-miR-3139, hsa-miR-329-3p, hsa-miR-218-1-3p, hsa-miR-149-3p, hsa-miR-520b-3p,
hsa-miR-374c-5p, hsa-miR-22-3p, hsa-miR-489-3p, hsa-miR-3681-3p, hsa-miR-10a-3p, hsa-miR-372-3p, hsa-miR-324-3p, hsa-miR-216a-3p, hsa-miR-302e, hsa-miR-214-5p, hsa-miR-152-3p, hsa-miR-3184-3p, hsa-miR-362-5p, hsa-miR-130a-3p, hsa-miR-133b, hsa-miR-16-1-3p, hsa-miR-491-3p, hsa-miR-4770, hsa-miR-106a-3p, hsa-miR-125b-5p, hsa-miR-331-3p, hsa-miR-6866-3p, hsa-miR-302b-3p, hsa-miR-423-5p, hsa-miR-497-3p,
hsa-miR-520c-3p, hsa-miR-328-3p, hsa-miR-135b-5p, hsa-miR-141-3p, hsa-miR-221-3p, hsa-miR-3666, hsa-miR-28-3p, hsa-miR-15b-5p, hsa-miR-520d-5p, hsa-miR-125a-3p, hsa-miR-129-2-3p, hsa-miR-655-3p, hsa-miR-760, hsa-miR-455-3p, hsa-miR-301a-3p, hsa-miR-34c-5p, hsa-miR-424-5p, hsa-miR-520f-3p, hsa-miR-130b-3p, hsa-miR-7-2-3p, hsa-miR-302a-3p, hsa-miR-449a, hsa-miR-4319, hsa-miR-4295, hsa-miR-6893-3p,
hsa-miR-188-3p, hsa-miR-27b-3p, hsa-miR-224-5p, hsa-miR-195-3p, hsa-miR-335-3p, hsa-miR-485-3p, hsa-miR-136-3p, hsa-miR-103a-2-5p, hsa-miR-212-5p, hsa-miR-708-3p, hsa-miR-520a-5p, hsa-miR-301b-3p, hsa-miR-10b-3p, hsa-miR-211-3p, hsa-miR-449b-3p, hsa-miR-874-3p, hsa-miR-330-3p, hsa-miR-302d-3p, hsa-miR-143-3p, hsa-miR-370-3p, hsa-miR-199a-5p
